Organism: Mus musculus
Source: Gene Ontology annotations
Aspect: biological process
Evidence codes: IMP mutant phenotype

Genes annotated directly (2):
- Foxn1 (forkhead box N1): involved in, IMP PMID:24184560
- Tox (thymocyte selection-associated high mobility group box): involved in, IMP PMID:18195075

Further genes annotated to more specific terms (1):
- Ptpn2 (protein tyrosine phosphatase, non-receptor type 2)

GO term: regulation of positive thymic T cell selection
Any process that modulates the frequency, rate or extent of positive thymic T cell selection.
Identifier: GO:1902232
Synonyms: regulation of positive thymic T lymphocyte selection; regulation of positive thymic T-cell selection; regulation of positive thymic T-lymphocyte selection
Parent terms: is a regulation of T cell differentiation in thymus
Regulates: regulates positive thymic T cell selection
Child terms with annotated genes: negative regulation of positive thymic T cell selection (1)
